# ciliary base

Organism: Mus musculus
Source: Gene Ontology annotations
Aspect: cellular component
Evidence codes: EXP inferred from experiment; IBA biological aspect of ancestor; IDA direct assay; IEA electronic annotation; ISO sequence orthology; ISS sequence or structural similarity

Area of the cilium (also called flagellum) where the basal body and the axoneme are anchored to the plasma membrane. The ciliary base encompasses the distal part of the basal body, transition fibers and transition zone and is structurally and functionally very distinct from the rest of the cilium. In this area proteins are sorted and filtered before entering the cilium, and many ciliary proteins localize specifically to this area.

Genes annotated directly (51):
- 1700012B09Rik (RIKEN cDNA 1700012B09 gene): is active in, IDA PMID:27914912
- Arl13b (ADP-ribosylation factor-like 13B): is active in, EXP (part of 9+0 non-motile cilium) PMID:26582389
- Cep126 (centrosomal protein 126): is active in, IBA | located in, IEA; ISS; ISO
- Cfap144 (cilia and flagella associated protein 144): is active in, IDA PMID:27914912; IBA
- Cfap36 (cilia and flagella associated protein 36): is active in, IBA | located in, IDA PMID:26455799
- Cfap418 (cilia and flagella associated protein 418): is active in, IBA | located in, IEA; ISO
- Cibar1 (CBY1 interacting BAR domain containing 1): located in, ISO
- Cilk1 (ciliogenesis associated kinase 1): located in, IDA PMID:25243405
- Clcn4 (chloride channel, voltage-sensitive 4): is active in, IDA (part of renal tubule) PMID:26546361
- Cplane2 (ciliogenesis and planar polarity effector 2): is active in, IDA PMID:29038301
- Disc1 (disrupted in schizophrenia 1): located in, IEA; ISO
- Dnali1 (dynein, axonemal, light intermediate polypeptide 1): is active in, IBA | located in, EXP (part of choroid plexus epithelial cell; part of choroid plexus) PMID:29317443
- Dync2i1 (dynein 2 intermediate chain 1): colocalizes with, IBA; IEA
- Dynlt2b (dynein light chain Tctex-type 2B): colocalizes with, IEA
- Dzip1 (DAZ interacting protein 1): located in, IDA PMID:25860027
- Enkd1 (enkurin domain containing 1): located in, IDA (part of 9+0 non-motile cilium) PMID:29257953
- Exoc2 (exocyst complex component 2): is active in, EXP (part of 9+0 non-motile cilium) PMID:26582389
- Exoc5 (exocyst complex component 5): is active in, EXP (part of 9+0 non-motile cilium) PMID:26582389
- Exoc7 (exocyst complex component 7): is active in, EXP (part of 9+0 non-motile cilium) PMID:26582389
- Exoc8 (exocyst complex component 8): is active in, EXP (part of 9+0 non-motile cilium) PMID:26582389
- Fank1 (fibronectin type 3 and ankyrin repeat domains 1): is active in, IDA PMID:27914912
- Ift122 (intraflagellar transport 122): part of, IDA PMID:21209331
- Ift20 (intraflagellar transport 20): is active in, IBA | located in, IDA (part of multiciliated epithelial cell; part of trachea epithelium) PMID:15337773; IEA; ISO
- Ift38 (intraflagellar transport 38): located in, IDA (part of fibroblast) PMID:23742838; IDA (part of node) PMID:23742838; IDA (part of neural tube) PMID:23742838; IDA (part of lateral plate mesoderm) PMID:23742838
- Ift46 (intraflagellar transport 46): located in, ISO PMID:17312020
- Ift52 (intraflagellar transport 52): located in, IDA PMID:16775004; IEA; ISO
- Ift54 (intraflagellar transport 54): located in, ISS; IEA; ISO
- Ift56 (intraflagellar transport 56): is active in, IBA
- Ift57 (intraflagellar transport 57): located in, ISS; IEA; ISO
- Ift88 (intraflagellar transport 88): is active in, IBA | located in, IDA PMID:16775004; IDA PMID:19654211; IDA (part of fibroblast) PMID:21653639
- Invs (inversin): located in, IDA (part of kidney epithelial cell) PMID:20169535
- Kcnf1 (potassium voltage-gated channel, subfamily F, member 1): is active in, IDA (part of renal tubule) PMID:26546361
- Kcnj10 (potassium inwardly-rectifying channel, subfamily J, member 10): is active in, IDA (part of renal tubule) PMID:26546361
- Kcnq1 (potassium voltage-gated channel, subfamily Q, member 1): is active in, IDA (part of renal tubule) PMID:26546361
- Magi2 (membrane associated guanylate kinase, WW and PDZ domain containing 2): located in, IDA PMID:24608321
- Mlf1 (myeloid leukemia factor 1): is active in, IDA PMID:27914912
- Mok (MOK protein kinase): located in, IDA PMID:25243405
- Nek8 (NIMA (never in mitosis gene a)-related expressed kinase 8): located in, IDA (part of kidney epithelial cell) PMID:20169535
- Nphp1 (nephronophthisis 1 (juvenile) homolog (human)): is active in, IBA | located in, IDA (part of kidney epithelial cell) PMID:20169535
- Nphp3 (nephronophthisis 3 (adolescent)): is active in, IBA | located in, IDA (part of kidney epithelial cell) PMID:20169535
- Nphp4 (nephronophthisis 4 (juvenile) homolog (human)): is active in, IBA | located in, IDA (part of kidney epithelial cell) PMID:20169535
- Odad2 (outer dynein arm docking complex subunit 2): located in, ISO; IEA
- Pqbp1 (polyglutamine binding protein 1): located in, ISO
- Prkaca (protein kinase, cAMP dependent, catalytic, alpha): located in, IDA (part of fibroblast) PMID:22007132; IDA (part of mesenchymal stem cell; part of neural tube) PMID:22007132; IEA
- Prkacb (protein kinase, cAMP dependent, catalytic, beta): located in, IDA (part of fibroblast) PMID:22007132; IDA (part of mesenchymal stem cell; part of neural tube) PMID:22007132; IEA
- Prkar2b (protein kinase, cAMP dependent regulatory, type II beta): located in, IDA (part of fibroblast) PMID:22007132; IDA (part of mesenchymal stem cell; part of neural tube) PMID:22007132
- Rab8a (RAB8A, member RAS oncogene family): located in, IDA (part of fibroblast) PMID:24947469
- Spaca9 (sperm acrosome associated 9): is active in, IDA PMID:27914912; IBA
- Ttbk2 (tau tubulin kinase 2): located in, IDA PMID:29038301
- Tulp3 (TUB like protein 3): located in, ISO; IEA
- Ush1g (USH1 protein network component sans): located in, ISS; IEA; ISO

Identifier: GO:0097546
Synonyms: cilial base; cilium base; flagellar base; flagellum base
Parent terms: is a cellular anatomical structure; part of cilium
